# nonsyndromic congenital nail disorder 3

Organism: Homo sapiens
Source: GenCC gene-disease validity submissions

Genes (1):
- PLCD1 (phospholipase C delta 1): limited (autosomal recessive, Ambry Genetics); limited (autosomal dominant, Ambry Genetics); strong (autosomal recessive, Labcorp Genetics (formerly Invitae)) PMID:21665001; limited (autosomal dominant, Labcorp Genetics (formerly Invitae)) PMID:21665001 PMID:27783455; 3 more

Identifier: MONDO:0007900
